# hsa-miR-450a-5p (part 1 of 2)

Organism: Homo sapiens
Source: DIANA-TarBase v9

Targets supported by Chimeric fragments (6):
RAN GNG4 SOX4 CTBP1 KPNA2 MTF1

Targets supported by Chimeric fragments, HITS-CLIP, PAR-CLIP (1):
ANP32A

Targets supported by Chimeric fragments, HITS-CLIP, RNA-Seq (1):
- NFE2L2 (NFE2 like bZIP transcription factor 2)

Targets supported by HITS-CLIP (122):
ACADSB, ACLY, ACSL1, ADAR, AGTPBP1, AKAP9, ANK2, AP4E1, ARHGAP5, ARHGEF28, ARID1B, ARL8A, ASNSD1, ATP2A2, BCAS2, BTF3, CAMK2B, CCAR1, CCDC146, CEP290, CGNL1, CHST11, CNDP1, CNTNAP2, COL12A1,
COL4A4, COPG1, CUL3, CYFIP2, DAAM1, DCTN4, DNAJC3, ECT2, EFR3A, EIF2A, ELOVL7, ENSG00000263809, ENSG00000272772, ENSG00000284946, ENSG00000285827, FAF1, FAM168A, FAM222B, FBN1, FBXL4, FBXO3, FOCAD, FYN, GOLGA5, GOLPH3L,
GPR37, GRB10, HDLBP, HERC2, HMCES, IARS1, IQGAP1, IQSEC1, JAKMIP2, KCNMA1, KDM5C, KDM6A, KIF5B, KIFAP3, KLF7, KRR1, MADD, MAP3K13, MCPH1, MEF2C, MGRN1, MITF, MTA2, NDUFA8, NIPBL,
NLN, NSF, PAFAH1B1, PAICS, PBRM1, PHB2, PHF3, PLXND1, POLE4, PROX1, PTPRF, PURB, PXDN, RALBP1, RAP2C, RBIS, RNF111, RP2, RPL26, SEC31A, SEL1L, SEPTIN4, SKP1, SLC25A10, SLC25A25,
SMG1, SPDL1, SRP72, SRSF7, SYNE2, TAOK3, TIAL1, TRIM37, TTL, TTN, UBE2O, UGGT1, USP1, VPS33B, VPS50, WASHC4, YIPF5, YTHDF2, ZBTB24, ZNF608, ZRANB2, ZYG11B

Targets supported by HITS-CLIP, PAR-CLIP (15):
- EIF4G2 (eukaryotic translation initiation factor 4 gamma 2)
- MAPKAP1 (MAPK associated protein 1)
- FAT1 (FAT atypical cadherin 1)
- SUV39H2 (SUV39H2 histone lysine methyltransferase)
- AP2B1 (adaptor related protein complex 2 subunit beta 1)
- SPEN (spen family transcriptional repressor)
- PRRC2C (proline rich coiled-coil 2C)
- HIPK1 (homeodomain interacting protein kinase 1)
- TM2D2 (TM2 domain containing 2)
- MACF1 (microtubule actin crosslinking factor 1)
- CAPRIN1 (cell cycle associated protein 1)
- DST (dystonin)
- SMARCD2 (SWI/SNF related BAF chromatin remodeling complex subunit D2)
- CHD8 (chromodomain helicase DNA binding protein 8)
- PABPC1 (poly(A) binding protein cytoplasmic 1)

Targets supported by HITS-CLIP, PAR-CLIP, RNA-Seq (5):
SPTBN1 KMT2A USP34 CLTC ZFHX3

Targets supported by HITS-CLIP, PAR-CLIP, qCLASH (2):
SKI, H4C3

Targets supported by HITS-CLIP, RNA-Seq (20):
- ANGPTL2 (angiopoietin like 2)
- ASPH (aspartate beta-hydroxylase)
- ATAD2 (ATPase family AAA domain containing 2)
- C6orf120 (chromosome 6 open reading frame 120)
- CEP350 (centrosomal protein 350)
- CNST (consortin, connexin sorting protein)
- DNMT3A (DNA methyltransferase 3 alpha)
- IMP4 (IMP U3 small nucleolar ribonucleoprotein 4)
- LNPEP (leucyl and cystinyl aminopeptidase)
- NCKAP1 (NCK associated protein 1)
- NEMF (nuclear export mediator factor)
- OXCT1 (3-oxoacid CoA-transferase 1)
- RAI1 (retinoic acid induced 1)
- RCOR1 (REST corepressor 1)
- RFX7 (regulatory factor X7)
- SOS2 (SOS Ras/Rho guanine nucleotide exchange factor 2)
- SPRY2 (sprouty RTK signaling antagonist 2)
- USP24 (ubiquitin specific peptidase 24)
- WDR1 (WD repeat domain 1)
- ZNF625 (zinc finger protein 625)

Targets supported by HITS-CLIP, RNA-Seq, qCLASH (4):
ROCK2, PRTG, PAPSS1, MEIS2

Targets supported by HITS-CLIP, qCLASH (1):
ENSG00000262660

Targets supported by PAR-CLIP (454):
ZC3H7B HSP90AB1 ATP5F1B ACIN1 KMT2C DCUN1D1 AMOTL1 MKI67 PUF60 FOXK2 PLXNA2 NPTN USP2 RFLNB NIN RPL30 GOT2 PACS2 CREBBP TRIAP1 IPO7 STAT3 MT-CO1 SESN3 TXNDC5
PALS1 PLXNB2 VPS13A MISP HSP90AA1 TP53I11 ZNFX1 MYC ZDHHC7 SMAD3 CAPN15 MYRFL ZHX3 CHD4 ENSG00000250644 NF1 DOCK9 TJP1 H2BC7 RNF123 TXNRD1 CDK1 SSRP1 TRRAP CPEB3
GNA12 NUCKS1 TLN1 DCBLD1 RAD17 NTMT1 SMC2 CTNNB1 RETREG3 ACTG1 MED13L KPNB1 HNRNPM ATP6V0A1 KLHL15 ZMYM4 POLA1 TMED10 FOSL2 ACTR1A MTSS2 ARGLU1 JADE1 DLG5 DUSP3
PKM MBD1 CYC1 FRS2 JPH1 PSMB6 DROSHA RREB1 SERTAD2 XPO6 TCP1 SEC16A WDFY3 ACSL4 UBE2T LRRN1 DIMT1 APPBP2 PDXK PPP1R15B SNX18 MT-CYB HIPK2 KIAA0319L MARCHF7
RIMOC1 SLC35A2 HNRNPH1 MTCH1 TONSL POLR2A RPL11 BCL11A POLR3A GSK3A RPS21 CDC5L ZIC2 SFRP2 NR2C2 RAB35 KHSRP BAZ2A TSR3 MARS1 EIF2S1 AEBP2 TINAGL1 H2AZ1 GAS2L3
ANKLE2 RPS4X RBMX ANXA11 SRSF5 RFWD3 IKBIP RAD54L2 ZBTB34 DDIT4 MMP16 KLC2 ZC3H4 STIP1 SIAH2 PHACTR4 ARPIN GSK3B TANC1 NEK2 ZBTB7A ELF2 HNRNPL GPI SMAD6
RPL35 PITPNM3 TTC28 ABCA3 FLNB CCSER2 POU2F1 ACTR1B PRRC2B COPZ1 WDR76 ATXN1L TKT TSPYL1 COL6A2 EDC4 CTTNBP2 VAT1 GATAD2A HDIP1 PATL1 S100A16 BRD2 ICMT GZF1
MPRIP CSDE1 BRPF3 DNAI2 UPF1 PDLIM2 SLC39A7 GOLGA2 RO60 CLDN12 FDFT1 USP5 SNX33 UBE2C ARHGDIA DYNLL1 BIRC5 MOGS RPL8 CRIM1 KIF20A WDR55 EHD1 ARHGEF9 EIF3B
RETREG2 HADHA TMEM237 MINAR2 P4HA2 CACNA2D3 KMT2D PRDX3 MAGEE2 SP1 DYNC1H1 SH3BP4 NDUFA12 H2BC12 MAP4 CSE1L USP22 MYH9 SRSF11 SLK EIF2AK2 CADM4 CERS2 JCAD SACM1L
FMNL1 ANKRD52 XRCC5 RBM27 XPO7 TCOF1 HDDC3 CLSTN1 EPRS1 TIPARP ZBTB38 FBXO21 SEC61A1 CCNO PDLIM5 SRRT PALM2AKAP2 RPS19 ZYX DDX47 AMBRA1 NCOA6 RPL28 EMSY SEPTIN2
SUN1 MARK2 MFGE8 MNX1 STMN1 TAB3 CDCP1 TAB2 NKRF MBD6 PPP1R26 C1D ACBD6 ADSS2 FBRS EIF4G1 PTGFRN HSPA13 ARID5B SHTN1 SFPQ CHORDC1 SPAG5 QKI FOXN3
ATP1A1 PURA PLS3 CCNT2 PICALM SECISBP2 MFN2 DHX34 NUP205 EXOC5 UBA1 POFUT1 ENSG00000263020 PCBP2 ERCC2 ZNF704 GGA3 YY1 SLC25A19 KIAA1143 NR3C1 CCT3 MRPS34 MAPK7 THUMPD1
NSD1 ORC1 DUSP14 PRPF40A RBM15B HNRNPK TSSK2 MET HELZ TSPAN17 PHF12 PPP1R10 TRIM16L FN1 PCGF3 CELF1 ZFAND3 RNF213 MAP1B SRRM2 ATG9A MDN1 COPE TTBK2 HEATR1
SRPRA LMO7 LTBR ZNF410 MT2A TES SLC45A2 PDE7A SH3PXD2A RPS24 SLC44A2 NPC1 DDAH1 TPD52L1 LRRC1 TNRC6A SACK1H FURIN ITPR3 ALAS1 RPLP0 UBR1 DHCR24 KMT2B RPS14
RNF11 RCE1 SENP2 ARRDC4 DCTN3 KXD1 SEC24A SAMD9 ATG13 CCDC6 HMGB2 RRAGA CDC37 RPS8 AHNAK ATP5MF CLMN DHX38 PDE3A ANXA1 MT-ND5 PPFIBP1 MISP3 UBE2B MED1
MAP2K2 CDK4 MTF2 ZCCHC14 TM9SF4 SUMF2 SGSH BMP2 TRIM26 CDK18 ACTR3 CPEB2 RAB6B RAB11FIP5 MED15 SGTA ZNF462 TET3 RBM39 STON2 DMTN AGO1 PRPF8 HUWE1 MBNL1
CPSF6 SND1 MARCHF5 NEO1 FDPS ZFYVE26 FOSL1 PSMD8 FIGNL1 GABPA SHLD3 AMD1 VRK1 MRPL19 JARID2 SECISBP2L EGLN1 GMFB PGK1 CIT SMUG1 MPZL2 RBBP7 GMCL1 ENAH
NUP62 POLE3 AMFR ZNF280B TFAM SNIP1 UNG THBS1 SF1 FMR1 ASH1L ERC1 SNRNP27 DNM2 IGF1R LAMA4 TMEM64 SFT2D2 ITGA2 PXN GID8 EMC7 RPL4 MLLT6 DCAF15
ABR MTDH CTSA CLSTN3

Targets supported by PAR-CLIP, RNA-Seq (134):
MUC5B AMOTL2 FOXO1 MT-ND1 G6PD DCAF13 TMEM214 NAP1L1 HECTD1 EEIG1 GALC ANKRD11 MYOF ALG3 NCOA2 COXFA4 ANP32E PSME4 VCL TRIM25 PIK3C2B RPRD2 ZNF185 POGZ PFN1
MYL9 VIM BBC3 TEAD2 SLC10A3 TP53INP2 FERMT2 TAF9 SLC25A3 MT-ND2 DAG1 AGRN EYA4 OTUD7B KCMF1 BCL9 PEG10 ARHGAP35 ADGRL2 ACTN1 EP400 FAM20C CD164 FRY SLC20A2
ASXL2 PARD6B FTH1 FIGN PHF1 RBFOX2 FXR1 RPL22L1 NDUFV3 HSPG2 CCND2 SEH1L NDUFS4 SH3BGRL3 DMXL2 OBSCN PHRF1 DLX2 ZBED6 PLEC MSH6 MRPL47 MYO1C MAP7D1 HYOU1
UTP3 YAP1 TFRC EDIL3 SEMA6B AHDC1 CHPF GTF3C2 ACTB BCL9L CTSF PRKAA1 PKD2 ZMYND11 FKBP5 HGF ITGB1 RAD21 TENT5A RPS6 DAB2IP PTCH1 P4HB TMEM87A ANKRD50
TPT1 NARS1 PPP4R3B JKAMP FNDC3B SURF4 UGDH CNIH1 JAG1 EGR1 ZMYND8 NCSTN IRS1 UBE3A EIF4A2 CAVIN1 RSF1 ARPC5 KPNA4 OXSR1 ACVR1 PYGO1 ERBIN HERC4 DBN1
LRPPRC LRP12 FYTTD1 LATS2 BASP1 CALM2 ROM1 ODF2 SSR2

Targets supported by PAR-CLIP, RNA-Seq, qCLASH (2):
HGS, NFAT5

Targets supported by RNA-Seq (2709):
MAP1LC3A, RGS11, SAPCD2, XCR1, KATNAL2, ZNF750, ADSS1, TDRD3, CHRM4, DUSP7, FBXO27, PCK2, HEYL, REEP3, ZNF699, FRYL, ATAD3C, LRP1, APH1B, ZNF761, IMPA2, NPR3, PLEKHH3, SLC38A1, MMP1,
NR1D1, RGS3, KREMEN2, ETV7, FUOM, ATL3, FANCF, GFY, MAPK10, PLP2, ACAA2, GNA13, NBPF1, PHF19, GBE1, ZNF217, HOXB2, GDF15, TBK1, DERL2, SPRED2, RNF187, PLK3, BCKDHB, SLC35B3,
ARHGEF40, PLPPR3, DNAJB11, ETHE1, NFKB1, CKS1B, SARM1, BIRC6, DCDC1, MBLAC2, GTF2H2, PTPN12, UCK2, DGKA, CEBPD, CBLN2, TM9SF1, SERF1A, SREBF1, SSB, CRELD2, ARHGAP19, ST8SIA6, ITGAV, THG1L,
ATP5PD, MIMS1, PRPF40B, RAB23, LRCH3, MKRN3, COL9A1, PCDHGA8, CRACR2B, HNRNPA1L3, ACTN3, SPAG4, AGBL2, LOXL2, DDX42, RPS27L, HSPB7, ZFP64, LRRC4C, EXTL1, AKAP7, PER3, KBTBD7, SIRPA, PPP1R14A,
MIER2, CNKSR2, GALNT12, SLC2A1, PKP3, FZD7, CITED2, MLYCD, ZNF180, FBXO41, PCDHA9, LYSMD2, KAZALD1, SNRPN, CCDC33, EEF1AKMT4, MTA3, PDCD7, CRYZ, MCOLN1, SKAP1, TMEM132A, GPX8, ANKRD18B, ZNF28,
ZBTB8A, LYPD6B, GSN, ANKLE1, ZNF763, ZIC4, NRDC, SLC25A12, ZNF433, H3C8, CEP63, BST2, CALHM4, CD200R1, FUT2, TUBA3D, MLLT11, SPDYE10, BICRAL, ZNF26, TRAM2, AKIP1, RNF38, NUDT14, ZNF563,
WDR31, CENPF, HNRNPUL2-BSCL2, FAM47E, ELOA, PFDN2, CCM2L, CACNG6, SLC19A2, LPIN2, FES, MOSMO, MUTYH, MANF, PCDHGB1, CDC73, POGLUT1, CFAP47, ZNF441, WASL, MPZL1, MYLK3, CDK11A, TOR1AIP1, ZFP69B,
USP32, PLA2G4A, ZNF160, IGFBP6, MALT1, MMP24, CMC2, SLTM, PCDHB4, SRCIN1, HOXB3, IFNGR2, PLXNC1, WSB2, JUND, RUSF1, SHISA4, SMIM19, MATN1, TM6SF2, SLAIN2, NAAA, PRKD3, PIAS3, ARSB,
STX6, PAPPA, HMGA2, RPL13A, ARMCX4, HACD1, TNFRSF10D, PLEKHO1, PCDHB14, ARHGEF11, GLI1, C1S, ETV6, ATP2A1, DNAH10, UBE2G1, LDLR, GLUD2, ZNF843, SIX1, NDUFA6, PCYOX1, FOSB, CCR10, ELOVL1,
GPR153, PNRC2, PDPR, TIPE1, VRK2, GLIS2, CRPPA, TIMM17A, NRTN, TMEM200B, H4C12, SPIN1, PAX9, FER, SP3, HSF2, SOS1, UTP23, RNF31, ZNF610, OPA1, CFHR3, DGKE, FBXO30, GASK1B,
ADHFE1, IGSF9, GNG5, HAUS6, MFAP2, CCDC92, FLYWCH2, MAPK11, BLVRB, EBNA1BP2, TRPV3, ZNF329, TANK, POTEE, CTDSPL, EHD3, CP, CDC42SE1, MRPL50, PPP1R12A, GPRIN3, ITPKA, GSPT2, PDE4D, FGFR4,
CTXN1, PMF1-BGLAP, TMEM37, TP63, PCDHGC3, ATN1, ADAM10, RIPPLY2, ZNF239, ARPC1B, SLC6A16, SEPTIN11, FNBP1, TMEM150A, RBKS, GPER1, TBXA2R, TGIF1, CXXC4, PCDHA6, ERP29, BCL7B, LRP8, SPACA6, ZNF878,
S1PR2, EFNA4, NEFH, GSTCD, CLPTM1L, NOMO2, BEX1, HOXB7, VPS36, EIF2AK4, ZFP62, MMRN2, CA11, ATP13A1, C11orf98, ZNF256, MAB21L1, STAT6, FSTL3, ZNF670, SSBP3, DHRS12, CFLAR, IL13RA1, NCCRP1,
CIC, SELENOH, ZNF496, CALY, DKK1, GLI2, ZNF700, TMEM151A, ASTN2, CEBPZ, ZNF652, TLCD3B, DLGAP1, SHC1, SLC5A6, ID4, INO80D, PCDHB2, RTKN, AP5B1, GREM2, LZTS2, ELMO2, RASGEF1A, CHURC1,
PTGER2, PTPN21, NAV3, CORO1B, AXL, C3orf18, GCNT4, CCNE1, CHAD, NANOGP8, YPEL4, PIF1, TMX3, CFAP418, CD4, ZFP30, USP14, CLDN4, IFIT1, COP1, RARB, ZNF20, CIMAP3, ZNF491, DENND6B,
B9D2, PAK2, LASP1, MYL6, IKZF3, PRR13, MIER3, PHC3, CAPNS1, SH2D4A, TESK1, GJA1, PRR11, AJUBA, DLG4, NCOR2, ZNF395, AHCY, STT3B, MMP14, RASA1, ZNF600, PLCH1, DYNLT2B, CITED1,
ROGDI, TLK1, RGS20, TBC1D32, TMEM167A, KIF2A, MEX3A, PRNP, EML1, TMEM47, CISH, LMLN, SSBP2, DNM1L, SMKR1, ESRRG, NEGR1, ZSCAN18, GMPS, A2ML1, SERPINE1, PLEKHA4, TSSK6, UBL3, TGFB1,
PSPH, ISCA1, KLHL21, H3C4, RBM43, RNF19B, UGP2, ORAI1, LDHD, SMPD2, ULK4, PCGF2, CCDC106, AFG3L2, ZDHHC15, RPS12, AHI1, CACNA1G, EPHA2, CCDC74B, CPT1A, ATP6V1E2, DPM1, CFH, PLBD1,
TMED1, CSKMT, NDST4, UBE2H, PRICKLE3, PLTP, ESYT3, BCAS4, NDN, TOPORS, SLC38A2, NUDT4, IFI30, HIPK3, RARG, ZNF91, CCR5, CD36, LRRC73, SERP2, IRF3, NDC80, COL6A3, PDE3B, HMG20B,
MFAP5, ZNF341, ZFP28, ANKMY1, POC1B, CCDC8, LBX1, ZNF154, DCBLD2, NHLRC1, MEX3D, TP53I3, TEN1-CDK3, RNF180, BAZ2B, VGF, SELENOW, RFX3, NUDT18, PLCB3, EBAG9, FBXO15, ZNF25, RBM24, BTNL9,
VPS26B, LIPG, BCL7C, E2F5, CHRNA4, NAB2, SLC29A2, SLC26A6, KCNIP3, RUSC1, PGPEP1L, POSTN, CDK7, FBXO36, TIGD2, POTEF, CNTNAP3B, ARMC9, CNTLN, TNMD, SKIDA1, CNPY3, BICDL1, LYN, CCNG1,
PDE4C, SLC2A4RG, KGD4, LMNA, TEN1, ARFGEF2, ZNF549, DGKH, CDC14A, CMTM7, OSTC, ADAM15, PPM1N, ANK3, FGF7, EPM2A, SCRN1, TBKBP1, GP6, IGF2BP1, ART3, ZXDA, ZMYM2, POC1B-GALNT4, MLIP,
KCNJ3, SANBR, MYO15B, VEGFA, C9orf40, ZNF260, PDGFRB, RAB36, FIBIN, ZNF136, DZIP3, STK39, ARID2, PRADC1, ZNF724, PAQR9, SERPINB6, MCCC1, ATG12, ADGRL1, RERE, DNLZ, TSC22D1, PLEKHG2, MOB3C,
ZMAT1, PPIP5K2, NECTIN2, ARHGDIB, ZNF215, CYBC1, HTR2B, ZNF787, ADAMTSL5, ZNF467, DPYSL2, SLC5A12, AZIN1, GAL3ST2, TM4SF1, ETV4, ELF4, TEF, IFT88, PCOLCE2, ZNF682, ICAM5, ZNF44, TERF1, KCNH3,
SPHK1, PFKFB4, PBX3, DNAAF4, IFT38, SPATA2L, AKR1C1, WDR75, ABCA7, APLP1, ACTG2, PCDHGB4, SYNPO2, SIK3, EPN3, EGLN2, TGFB3, ADPRHL1, SLC4A11, PTPA, TRMT1L, CCDC149, SENP6, VPS54, SAMD1,
TRPC4, QTMAN, OLFM2, KCTD11, CTSO, PTGER1, MEIOB, E2F4, S1PR5, KANK1, H2BC14, LSM14A, RAB26, MAST3, ZNF879, ZNF730, KCTD3, SLC12A4, GPHA2, HDAC9, MMP3, SETX, RBCK1, FAM222A, RGL2,
ADAMTSL4, AIDA, EPOP, MPDZ, ZNF268, ARL3, MEOX2, LONP1, NLGN1, POLD1, GATM, MMADHC, HCFC1R1, WFDC1, LAMTOR1, B4GALNT4, METTL8, INSYN2A, HOXC8, TMEM44, IQCN, NPR2, CBR3, CEND1, NRIP1,
EBI3, IL11RA, ARHGAP11A, EXTL2, THSD7A, CCDC184, ATP13A3, POPDC1, MT-ND4, PSMD14, ZNF808, LDB1, EMP3, TEC, SLC30A6, PPCS, CMBL, NRXN1, YES1, TAX1BP3, C1QL3, STOML2, PHTF2, ZNF668, TUBB6,
C2CD4C, DYNC1I2, BRINP3, TMEM45A, SYF2, NOVA1, NPTXR, CMTR2, POPDC3, BRD10, CCDC71L, NSUN7, ATOSB, ADGRF3, ELMO3, ZCCHC3, TRIT1, PLPP7, TRIM71, GOLGA4, PLAUR, CNN1, P2RY1, GRM4, LGR5,
FDXR, JADE2, GREP1, IL11, WDR43, ESRRA, ERAP1, SMTN, ATG10, HOXB8, PRSS8, CENPO, TLE2, TMEM220, ABL1, LIN28A, CUBN, RAP1GAP2, ZFP36L1, SIX3, ACAP1, TXK, CNNM1, RSU1, KCNMB3,
ELK4, KIF25, B3GNT7, CCDC9, ZNF816, DYRK3, SDCBP2, NDUFV2, DENND10, LRRN3, VEGFB, RPS6KB1, CAP1, LRIF1, ALKBH7, ZDHHC20, METTL4, SRBD1, SERPINH1, RFC4, HNRNPA1, LONRF1, FADS2, SNX14, CTRL,
SYTL1, FOXN4, GPR135, ZNF12, CHMP4A, P2RX5, PPP6R3, CDKN1A, TMEM187, SARDH, MYO9B, GRIN2B, ETV1, HOXC9, ZNF695, NRN1L, TEX22, S100A3, FAM171B, DDR1, FOXL2NB, BPHL, RBPMS, RIMKLB, SPRY1,
MCOLN3, TEX15, RILPL1, PPIB, RMP64, F8A2, SUCNR1, SLC7A3, TRPC1, LDHC, ZNF569, DYSF, TAF12, COLGALT2, MMP10, NBL1, EOGT, PTCD1, PIGZ, DZIP1L, BCORL1, DDIT3, OSTN, CBLN3, SMC4,
METAP1D, PCDHGA5, NIT2, CKLF-CMTM1, FCRLB, ADAM9, MERTK, FAM43A, GOLGA8B, ZNF561, LGALS1, STON1, EDDM13, SINHCAF, SYVN1, PSAT1, ZNF564, UPF3A, ADCY3, ERMAP, CLOCK, BRD3OS, DCAF10, LSM14B, FAM111A,
NAPSA, SREK1IP1, SNAPC3, RAB10, TTC17, RANBP3L, ARMC12, FAM131A, GPR176, KIF14, RNF4, VMO1, ODAD1, PTPRD, PLIN2, SMARCA1, TRAM1, KERA, HAPLN1, TBR1, USF3, ADNP2, ZNF451, SPAST, CEP192,
SLC11A1, ZFP37, MYNN, NEXN, COL3A1, DBP, FLG, CFAP184, PTN, ZNF273, CAB39L, BCL2L2, ANKRD13D, AMN, LAIR1, DNAJC15, SSBP4, FGFBP3, SMAD4, TBCD, TULP1, FGF2, ZNF57, CASTOR1, ARHGAP28,
TAMALIN, FAM156A, ATL2, MDFI, PRDM15, CCDC57, C18orf32, POTEC, PUM2, MYL12A, INTS6L, SLC27A1, CAD, HOXB4, WTIP, ELAC1, UBE2L6, SLC38A10, PTMS, ELOVL4, CNN2, SNX17, TMEM9, PVR, SERPINI1
